Organism: Homo sapiens
Source: Harmonizome dataset TargetScan Predicted Nonconserved microRNA Targets
Set type: microRNA
Association: target gene-microRNA associations predicted using nonconserved miRNA seed sequences
Measurement: association by computational motif search

Genes (247):
STK17A, ARG2, DOCK10, DNAH5, ZNF587, PEX5L, ZMYM5, RRP15, EIF4G3, UQCC6, BKGD, ZNF417, ZNF2, BORCS7, THG1L, ZNF750, MKRN2OS, CDADC1, PGM3, FRMPD2, PAPOLG, PXK, CNOT7, SNX18, TFG,
ZNF565, STEAP3, SERAC1, SMIM13, TRAM1L1, RNF144B, PAAF1, ASXL1, MTRFR, ZNF711, SEMA6D, MYEF2, ZNF449, DRC11, H2BC18, SLC44A5, MT1B, TP53RK, UQCR11, PRKACB, PIK3C2A, ATP8A2, PHF12, CDKN2B, EIF1AX,
SCAI, ONECUT1, ZHX2, RBM46, UFSP2, FARP1, PALLD, IQGAP1, TXNDC16, OTOGL, XRN2, MLANA, BEND6, LYST, CABLES1, PROK2, DCLRE1C, DZANK1, SGCG, ERCC4, IL22, SH3BGRL, POLR1B, CNOT11, JAK1,
CD163, ZNF45, BRMS1L, AGAP11, PDE8A, WHAMM, UBXN4, ZNF92, SAXO1, CTSG, AGAP6, AGAP4, AGAP7P, AGAP9, AGAP5, RUFY2, MBIP, TMEM64, ZNF823, RASGRP1, RPS6KB1, KCMF1, NALCN, PLCXD3, RNF14,
CCDC14, MPP7, PRC1, SLC35A5, ZNG1F, ZNG1E, TRIM23, PSMB5, TIPARP, ANKRD29, RBM12B, BCL10, PDLIM5, ZNG1C, DNM3, KLHL13, GARIN6, VGLL4, CCL18, RCE1, ZNF17, SENP5, NUDT12, SUSD1, CLDND1,
SCN3A, CEP95, ZNG1A, TPK1, KLHL21, RC3H1, NARS2, ARHGEF6, TRIM6, RNF24, TP63, CEP135, NDUFB6, DCUN1D2, ACAT1, INPP4B, UNC13C, ACADSB, CRISP1, QPCT, PAQR8, PF4V1, RAD1, TMEM164, VPS13C,
IL10RB, CCNE2, RUNX1T1, GTF3C3, CSRNP3, RASGRP3, ZDBF2, MACIR, PTGER4, TRIM54, SYT14, EXD1, UGT2B4, CCNG2, SLC33A1, OR51E2, EXOC6, KCTD20, VEGFD, TLCD4, HOXD10, TRIM13, DIP2B, HSP90AA1, TENT5D,
MTDH, ELOVL7, P3H1, SLC36A1, ZNF143, SLC12A1, GLYATL3, APOF, MATCAP2, SLC7A2, KIAA0408, IGDCC4, SYNM, ARHGEF39, FOXO3, GTF2F2, ARL13B, CGRRF1, ARF6, USP38, ANKRD34A, METTL13, SEMA3E, RGS2, EIF5B,
HYCC1, PPIA, MPP3, CCDC178, STATH, YWHAZ, SLITRK2, FAM241A, FXR1, TPP2, MATN2, WNT16, RAD51B, GUCY1A1, UCHL1, ZNF569, ZDHHC11, TP53INP2, LYPLA1, CFHR5, SLC38A1, ZNF292, PGAP1, ZNF41, ERMP1,
RPE, PUS7, NAP1L3, UBTD2, DDX52, FUT1, DENND10, CCNY, CDC42, AKAIN1, IVNS1ABP, GFPT1, PTP4A2, FAM120AOS, EXOSC1, TMPRSS11BNL, CBLN2, DST, ECPAS, CAV2, KIF11, DNMT1

Set: hsa-miR-1278
microRNA 1278. microRNAs (miRNAs) are short (20-24 nt) non-coding RNAs that are involved in post-transcriptional regulation of gene expression in multicellular organisms by affecting both the stability and translation of mRNAs. miRNAs are transcribed by RNA polymerase II as part of capped and polyadenylated primary transcripts (pri-miRNAs) that can be either protein-coding or non-coding. The primary transcript is cleaved by the Drosha ribonuclease III enzyme to produce an approximately 70-nt stem-loop precursor miRNA (pre-miRNA), which is further cleaved by the cytoplasmic Dicer ribonuclease to generate the mature miRNA and antisense miRNA star (miRNA*) products. The mature miRNA is incorporated into a RNA-induced silencing complex (RISC), which recognizes target mRNAs through imperfect base pairing with the miRNA and most commonly results in translational inhibition or destabilization of the target mRNA. The RefSeq represents the predicted microRNA stem-loop. [provided by RefSeq, Sep 2009] (NCBI Entrez Gene Database, 100302163)
Link: http://www.targetscan.org/cgi-bin/targetscan/vert_70/targetscan.cgi?mirg=hsa-miR-1278
